phosphorylation
Candida tropicalis MYA-3404, Gene Ontology annotations

The process of introducing a phosphate group into a molecule, usually with the formation of a phosphoric ester, a phosphoric anhydride or a phosphoric amide.

Identifier: GO:0016310
Parent terms: is a phosphate-containing compound metabolic process
Child terms with annotated genes: protein phosphorylation (105); carbohydrate phosphorylation (1)
Aspect: biological process
Evidence codes: IEA electronic annotation

Genes annotated directly (3):
- CHK1 (Chk1p): acts upstream of or within, IEA
- NIK1 (Nik1p): acts upstream of or within, IEA
- SLN1 (Sln1p): acts upstream of or within, IEA

Further genes annotated to more specific terms (105):
- AKL1 (serine/threonine protein kinase)
- ATG1 (serine/threonine protein kinase)
- BCK1 (mitogen-activated protein kinase kinase kinase)
- BUB1 (protein kinase)
- CAK1 (cyclin-dependent protein kinase-activating kinase)
- CBK1 (serine/threonine protein kinase)
- CDC15 (serine/threonine protein kinase)
- CDC28 (cyclin-dependent serine/threonine-protein kinase)
- CDC5 (polo kinase)
- CDC7 (serine/threonine protein kinase)
- CEK1 (mitogen-activated serine/threonine-protein kinase)
- CEK2 (Cek2p)
- CKA1 (casein kinase 2 catalytic subunit)
- CKA2 (casein kinase 2 catalytic subunit)
- CKB1 (casein kinase 2 regulatory subunit)
- CKB2 (casein kinase 2 regulatory subunit)
- CLA4 (serine/threonine protein kinase)
- CMK1 (protein kinase)
- CMK2 (calmodulin-dependent protein kinase)
- CRK1 (cyclin-dependent serine/threonine protein kinase)
- CSK1 (mitogen-activated protein kinase)
- CST20 (mitogen-activated protein kinase kinase kinase kinase)
- CTRG_00022 (uncharacterized protein)
- CTRG_00651 (serine/threonine protein kinase)
- CTRG_00903 (protein kinase)
- CTRG_01283 (protein kinase)
- CTRG_01589 (non-specific serine/threonine protein kinase)
- CTRG_01702 (uncharacterized protein)
- CTRG_01703 (uncharacterized protein)
- CTRG_01819 (casein kinase)
- CTRG_01908 (uncharacterized protein)
- CTRG_01951 (serine/threonine protein kinase)
- CTRG_02355 (putative serine/threonine protein kinase)
- CTRG_02406 (cyclin-dependent serine/threonine protein kinase)
- CTRG_02649 (uncharacterized protein)
- CTRG_02913 (uncharacterized protein)
- CTRG_02916 (serine/threonine/tyrosine protein kinase)
- CTRG_03167 (serine/threonine protein kinase)
- CTRG_03316 (uncharacterized protein)
- CTRG_03439 (uncharacterized protein)
- CTRG_03523 (PDPK1 family serine/threonine-protein kinase)
- CTRG_03949 (serine/threonine protein kinase)
- CTRG_04016 (putative serine/threonine protein kinase)
- CTRG_04174 (uncharacterized protein)
- CTRG_04213 (TFIIH complex serine/threonine-protein kinase subunit)
- CTRG_04253 (putative protein kinase)
- CTRG_04262 (AGC family serine/threonine-protein kinase)
- CTRG_04272 (serine/threonine protein kinase)
- CTRG_04481 (uncharacterized protein)
- CTRG_04535 (protein kinase)
- CTRG_04564 (putative serine/threonine protein kinase)
- CTRG_05043 (uncharacterized protein)
- CTRG_05504 (serine/threonine protein kinase)
- CTRG_05553 (serine/threonine protein kinase)
- CTRG_06062 (serine/threonine protein kinase)
- DBF2 (serine/threonine-protein kinase)
- DUN1 (serine/threonine protein kinase)
- FUN31 (serine/threonine protein kinase)
- GAL1 (galactokinase)
- GCN2 (serine/threonine-protein kinase)
- GIN4 (protein kinase)
- HOG1 (mitogen-activated protein kinase)
- HRK1 (putative serine/threonine protein kinase)
- HRR25 (serine/threonine protein kinase)
- HSL1 (protein kinase)
- HST7 (mitogen-activated protein kinase kinase)
- IME2 (protein kinase)
- IPL1 (aurora kinase)
- IRE1 (bifunctional endoribonuclease/protein kinase)
- KIC1 (putative serine/threonine protein kinase)
- KIN2 (serine/threonine protein kinase)
- KIN3 (serine/threonine protein kinase)
- KNS1 (serine/threonine protein kinase)
- KSP1 (putative serine/threonine protein kinase)
- MKC1 (mitogen-activated serine/threonine-protein kinase)
- MKK2 (mitogen-activated protein kinase kinase)
- MPS1 (serine/threonine/tyrosine protein kinase)
- NPR1 (serine/threonine protein kinase)
- PAN3 (Pan3p)
- PBS2 (mitogen-activated protein kinase kinase)
- PHO85 (cyclin-dependent serine/threonine-protein kinase)
- PKC1 (protein kinase C)
- PKH3 (protein kinase)
- PRK1 (serine/threonine protein kinase)
- PRR2 (Prr2p)
- PTK2 (protein kinase)
- RAD53 (serine/threonine/tyrosine protein kinase)
- RCK2 (serine/threonine protein kinase)
- RIM11 (serine/threonine protein kinase)
- RIM15 (protein kinase)
- RIO2 (protein kinase)
- SCH9 (serine/threonine protein kinase)
- SHA3 (putative serine/threonine protein kinase)
- SIT4 (type 2A-related serine/threonine-protein phosphatase)
- SNF1 (AMP-activated serine/threonine-protein kinase catalytic subunit)
- SSK2 (mitogen-activated protein kinase kinase kinase)
- SSN3 (cyclin-dependent serine/threonine protein kinase)
- STE11 (mitogen-activated protein kinase kinase kinase)
- SWE1 (tyrosine protein kinase)
- TPK1 (cAMP-dependent protein kinase catalytic subunit TPK1)
- TPK2 (cAMP-dependent protein kinase catalytic subunit)
- VPS15 (ubiquitin-binding serine/threonine protein kinase)
- VPS34 (phosphatidylinositol 3-kinase)
- YAK1 (serine/threonine protein kinase)
- YCK2 (serine/threonine protein kinase)
